nuclear protein quality control by the ubiquitin-proteasome system
Gallus gallus, Gene Ontology annotations

A protein quality control pathway that results in the breakdown of misfolded, damaged or unassembled proteins via a mechanism in which the proteins are ubiquitinated, and then targeted to nuclear proteasomes for degradation.

Identifier: GO:0071630
Synonyms: nucleus-associated proteasomal ubiquitin-dependent protein breakdown; nucleus-associated proteasomal ubiquitin-dependent protein catabolism; nucleus-associated proteasomal ubiquitin-dependent protein degradation; ubiquitin-dependent catabolism of misfolded proteins by nucleus-associated proteasome
Parent terms: is a protein quality control for misfolded or incompletely synthesized proteins; is a proteasome-mediated ubiquitin-dependent protein catabolic process; part of cellular response to misfolded protein
Aspect: biological process
Evidence codes: IBA biological aspect of ancestor; IEA electronic annotation

Genes annotated directly (3):
- CUL3 (cullin 3): involved in, IEA
- KLHL15 (kelch like protein 15): involved in, IBA; IEA
- UBR5 (ubiquitin protein ligase E3 component n-recognin 5): involved in, IEA
